# Increased Kidney Weight MP:0003917

Organism: Mus musculus
Source: Enrichr library MGI Mammalian Phenotype Level 4 2024
Set type: genes associated with a phenotype
Resource: http://www.informatics.jax.org/

Genes (103):
- Gcgr (glucagon receptor)
- Pkd1 (polycystin 1, transient receptor potential channel interacting)
- Psmb11 (proteasome (prosome, macropain) subunit, beta type, 11)
- Gpld1 (glycosylphosphatidylinositol specific phospholipase D1)
- Gja8 (gap junction protein, alpha 8)
- Pkd2 (polycystin 2, transient receptor potential cation channel)
- Krtap17-1 (keratin associated protein 17-1)
- Col4a3 (collagen, type IV, alpha 3)
- Lrig3 (leucine-rich repeats and immunoglobulin-like domains 3)
- Marveld2 (MARVEL (membrane-associating) domain containing 2)
- Gstz1 (glutathione transferase zeta 1 (maleylacetoacetate isomerase))
- Hp (haptoglobin)
- Cxcr2 (C-X-C motif chemokine receptor 2)
- Hmx2 (H6 homeobox 2)
- Xylt2 (xylosyltransferase II)
- Prep (prolyl endopeptidase)
- Thoc1 (THO complex 1)
- PRAMEF1
- Agl (amylo-1,6-glucosidase, 4-alpha-glucanotransferase)
- Fbxo41 (F-box protein 41)
- Rab32 (RAB32, member RAS oncogene family)
- Grn (granulin)
- Paqr5 (progestin and adipoQ receptor family member V)
- Fam120c (family with sequence similarity 120, member C)
- Mid1ip1 (Mid1 interacting protein 1 (gastrulation specific G12-like (zebrafish)))
- Bckdk (branched chain ketoacid dehydrogenase kinase)
- Dzip1l (DAZ interacting protein 1-like)
- Cyp11b1 (cytochrome P450, family 11, subfamily b, polypeptide 1)
- Oca2 (oculocutaneous albinism II)
- Lepr (leptin receptor)
- Cav1 (caveolin 1, caveolae protein)
- Nphs1 (nephrosis 1, nephrin)
- Hipk2 (homeodomain interacting protein kinase 2)
- Dock11 (dedicator of cytokinesis 11)
- Faim2 (Fas apoptotic inhibitory molecule 2)
- Lyst (lysosomal trafficking regulator)
- Slc3a1 (solute carrier family 3, member 1)
- Lhcgr (luteinizing hormone/choriogonadotropin receptor)
- Plppr5 (phospholipid phosphatase related 5)
- Rbmx (RNA binding motif protein, X chromosome)
- Abcc2 (ATP-binding cassette, sub-family C member 2)
- Rdh16 (retinol dehydrogenase 16)
- Zbed6 (zinc finger, BED type containing 6)
- F10 (coagulation factor X)
- Mgp (matrix Gla protein)
- G6pc1 (glucose-6-phosphatase catalytic subunit 1)
- Klf3 (Kruppel-like transcription factor 3 (basic))
- Dguok (deoxyguanosine kinase)
- Atp12a (ATPase, H+/K+ transporting, nongastric, alpha polypeptide)
- Invs (inversin)
- Mbd6 (methyl-CpG binding domain protein 6)
- Bsg (basigin)
- Nek8 (NIMA (never in mitosis gene a)-related expressed kinase 8)
- Alms1 (ALMS1, centrosome and basal body associated)
- Whrn (whirlin)
- Plcb1 (phospholipase C, beta 1)
- Fabp2 (fatty acid binding protein 2, intestinal)
- Etv6 (ets variant 6)
- Sik1 (salt inducible kinase 1)
- Lep (leptin)
- Elmod1 (ELMO/CED-12 domain containing 1)
- Siglec1 (sialic acid binding Ig-like lectin 1, sialoadhesin)
- Cdkn1b (cyclin dependent kinase inhibitor 1B)
- Ankrd26 (ankyrin repeat domain 26)
- Xrcc5 (X-ray repair complementing 5)
- Pstpip1 (proline-serine-threonine phosphatase-interacting protein 1)
- Cdkn1a (cyclin dependent kinase inhibitor 1A)
- Mapkbp1 (mitogen-activated protein kinase binding protein 1)
- Notch3 (notch 3)
- Zmpste24 (zinc metallopeptidase, STE24)
- Loricrin (loricrin cornified envelope precursor protein)
- Apbb1ip (amyloid beta precursor protein binding family B member 1 interacting protein)
- Caskin2 (CASK-interacting protein 2)
- Gdf15 (growth differentiation factor 15)
- Ank1 (ankyrin 1, erythroid)
- Shisal1 (shisa like 1)
- Gstk1 (glutathione S-transferase kappa 1)
- Marveld3 (MARVEL (membrane-associating) domain containing 3)
- Pkhd1 (polycystic kidney and hepatic disease 1)
- Fkbp5 (FK506 binding protein 5)
- Agpat2 (1-acylglycerol-3-phosphate O-acyltransferase 2)
- Ezh2 (enhancer of zeste 2 polycomb repressive complex 2 subunit)
- Gdnf (glial cell line derived neurotrophic factor)
- Cys1 (cystin 1)
- Spred1 (sprouty protein with EVH-1 domain 1, related sequence)
- Adamts1 (ADAM metallopeptidase with thrombospondin type 1 motif 1)
- Agt (angiotensinogen)
- Ap4e1 (adaptor-related protein complex AP-4, epsilon 1)
- Notum (notum palmitoleoyl-protein carboxylesterase)
- Nphp3 (nephronophthisis 3 (adolescent))
- Zzef1 (zinc finger, ZZ-type with EF hand domain 1)
- Ids (iduronate 2-sulfatase)
- Ppargc1a (peroxisome proliferative activated receptor, gamma, coactivator 1 alpha)
- Lrrk2 (leucine-rich repeat kinase 2)
- Gak (cyclin G associated kinase)
- Wdhd1 (WD repeat and HMG-box DNA binding protein 1)
- Il1r1 (interleukin 1 receptor, type I)
- Clstn3 (calsyntenin 3)
- Hcls1 (hematopoietic cell specific Lyn substrate 1)
- Grm6 (glutamate receptor, metabotropic 6)
- Fads1 (fatty acid desaturase 1)
- Lcn2 (lipocalin 2)
- Lipe (lipase E, hormone sensitive type)
